Organism: Rattus norvegicus
Source: Alliance of Genome Resources disease annotations
Evidence codes: IEA electronic annotation

Associated genes (1):
- Ptpro (protein tyrosine phosphatase, receptor type, O): implicated via orthology, IEA based on PTPRO (Hsa)

Disease: nephrotic syndrome type 6
A familial nephrotic syndrome that has material basis in homozygous mutation in the PTPRO gene on chromosome 12p12.
Identifier: DOID:0080384
Synonyms: NPHS6; PTPRO-RELATED CONDITION
Parent terms: is a autosomal recessive disease; is a familial nephrotic syndrome
